Organism: Homo sapiens
Source: Enrichr library ARCHS4 TFs Coexp
Set type: genes whose expression correlates most with the named gene across public RNA-seq samples
Resource: http://amp.pharm.mssm.edu/archs4

Genes (299):
STAG2, RP11-255I10.1, GPSM1, AP3B2, E4F1, YTHDC1, GON4L, RP11-382N13.1, BEND3P1, RNF216, AC007279.2, GNG4, RTN4RL1, NTS, RPL36AP10, AC139085.2, P2RX5-TAX1BP3, B3GAT3P1, HSPE1P11, CTB-47B11.1, KCNJ2, RP11-524L6.2, SHOX, HAGHL, PPARA,
RPS8, SOX12, HCFC1R1, RPL7AP64, OXA1L, ANKHD1-EIF4EBP3, CTC1, BTBD9, RP5-878I13.1, EYA1, TPH1, RP11-83J16.1, RPS3AP53, RP11-29O13.1, WDR86, RPSAP48, DOCK7, NPM1P40, FOXD4L1, RP11-252I14.1, TSPAN10, EMX1, ME2, RP11-963H1.1, PLCL1,
CHST5, FXR2, PPP2R2A, RP11-325O24.5, DUSP28, GPR161, FRMD4B, ZNF397, SLC26A6, AC008065.1, RADIL, TRAF2, TRIM67, RP11-694O4.1, TMEM74B, RP1-21O18.3, TTC28, ARL8A, PCDHB14, RPL36AP55, RAB5IF, RPL5P6, LCMT2, CENPV, RPS3P1,
PCDHA13, LINGO1, MAFF, RP11-93O17.2, SAC3D1, CTPS1, ANK3, POLR3H, RP11-1099M24.7, RO60, LRIT2, RPL17P1, NEGR1, C11orf68, MRPS10P1, PCDH9, CTB-47B8.5, MTND3P25, CANT1, UBE2V1P1, CNTFR, TMEM121B, EIF4E2P2, AP2A2, GAP43,
RP11-401E9.3, RPL17P3, RBFOX2, KCNJ3, SSBP4, INKA2, RASD2, RPS2P1, RPL36AP39, RP11-490D19.8, CWC15, PLEKHA3, SNX32, RNF24, AASDH, RPL35P3, PSD2, HMGB1P27, HEPACAM, RP4-641G12.4, HNRNPA1P54, CEP89, BRSK2, GIGYF2, DDAH2,
AC005019.2, JAKMIP1, GMFB, AC096649.1, ELMOD1, MTCO2P11, TECTA, CMB9-22P13.1, USP8, ZNF69, ZNF536, MRPS17P1, CNNM2, RSKR, DGKQ, CTNNA2, RBMXP2, DPPA4, FSCN3, SLC22A17, NTNG1, TFAP2E, NEDD9, PCDH8, RASGEF1C,
GSTT2, CCM2L, PSPC1, NDUFV3, CBX8, KCNG4, SLC2A4, SINHCAFP3, AC105339.1, RP11-81H14.3, ARMCX7P, DRC5, H2AZ2, YIPF4, RPS20P31, TDGP1, NR5A2, AC006509.7, KHSRPP1, SEMA6D, GDPD1, LRFN1, FIMP1, NEUROD2, CACNB3,
ENPP7P12, HNRNPA1P40, IGHMBP2, RPS15AP38, RP4-569D19.5, HOMEZ, RPL36AP53, SDCBPP2, LSM3P3, RPL39P34, TBR1, ARL3, SMIM45, ALS2, RP11-674I16.2, DCHS2, STK33P1, STRIP2, RP11-112N19.1, PNMA6B, RP11-215D10.1, KIN, GAPVD1, PMS2P9, CACNA1D,
SCAND3, AC012065.5, CALM1P2, SLC25A5P5, FOXP1, CATSPERQ, PPIAP1, PDIA2, PSG2, AC105052.1, FZD9, KCNH3, RP11-113I24.1, RALGPS2, TERF1P1, RP13-685P2.8, RPL23AP48, RP11-1305N21.3, RP1-97D16.1, RP11-87C12.2, RP11-83J16.3, DDX46, RP11-230C9.1, CHST1, RP11-52B19.1,
POU3F3, ZSWIM9, TMEM240, STMN4, RP11-45M22.4, KLLN, RPS3AP42, LY6H, NANOS3, CTD-2285G11.1, RP4-785G19.2, RPS15AP12, LRAT, NUDT14, DISP2, ABL2, BTBD7P1, CTB-75G16.1, RP11-6J24.3, VPS28, CTD-2651B20.2, C19orf25, NUDT16L1, ARHGEF7, RPL19P18,
ANKRD30B, LSM11, GDPGP1, ZC3H8, SPMIP5, ZCCHC17, MARCHF4, AC138645.2, PNN, IGSF21, CELF5, RING1, C8orf88, FGF8, ANKDD1A, GDAP1L1, LASP1NB, RPSAP24, GRIP2, CNIH2, PRRG3, LRRC75B, IFT54, UNGP1, PNKDP1,
CD47, KLF2P1, VPS37D, ZNF26, RP11-509M23.1, PLCXD2, TTBK1, AC008427.2, DNASE1, BEND5, PSMD4, NDST3, ZNF689, LMOD3, PTPA, CDK5R2, AC024060.1, ZMYND19, MVB12A, GAL3ST4, HSPE1P18, HAUS5, KCNJ1, MIX23P3

Gene list: FOXD4 human tf ARCHS4 coexpression
